Organism: Mus musculus
Source: Gene Ontology annotations
Aspect: biological process
Evidence codes: IBA biological aspect of ancestor; IDA direct assay; IEA electronic annotation; IGI genetic interaction; IMP mutant phenotype; ISO sequence orthology; ISS sequence or structural similarity

Genes annotated directly (40):
- Kcnd2 (potassium voltage-gated channel, Shal-related family, member 2): involved in, IMP PMID:22815518
- Kcnmb1 (potassium large conductance calcium-activated channel, subfamily M, beta member 1): involved in, IBA
- Sod1 (superoxide dismutase 1, soluble): acts upstream of or within, IMP PMID:30952836
- Myh14 (myosin, heavy polypeptide 14): involved in, IEA; ISO
- Slco1b2 (solute carrier organic anion transporter family, member 1b2): acts upstream of or within, IMP PMID:29337310
- Dpp6 (dipeptidylpeptidase 6): acts upstream of or within, IMP (occurs in cerebellar granule cell) PMID:20573902
- Gpr88 (G-protein coupled receptor 88): acts upstream of or within, IMP (occurs in medium spiny neuron; occurs in dorsal striatum) PMID:23064379
- Kcnmb4 (potassium large conductance calcium-activated channel, subfamily M, beta member 4): involved in, ISS; IBA; IEA; ISO
- Gper1 (G protein-coupled estrogen receptor 1): involved in, ISS
- Ank3 (ankyrin 3, epithelial): involved in, IMP PMID:9832557
- Kcnk4 (potassium channel, subfamily K, member 4): involved in, ISS; ISO
- Litchi (long non-coding RNA in Chat intron): acts upstream of or within, IMP (occurs in spinal cord motor neuron) PMID:38433925
- Asic5 (acid-sensing ion channel family member 5): involved in, IMP PMID:32034189
- Cntnap2 (contactin associated protein-like 2): involved in, IMP (part of excitatory postsynaptic potential; occurs in pyramidal neuron) PMID:29300891; IMP (occurs in prefrontal cortex) PMID:31768051; IGI with Mtor PMID:31874168
- Scn3a (sodium channel, voltage-gated, type III, alpha): involved in, IBA
- Scn2a (sodium channel, voltage-gated, type II, alpha): involved in, IBA; ISO
- Dcdc2a (doublecortin domain containing 2a): acts upstream of or within, IMP (occurs in pyramidal neuron; occurs in neocortex) PMID:24094509
- Chrna1 (cholinergic receptor nicotinic alpha 1 subunit): involved in, IEA; ISO
- Grik2 (glutamate receptor, ionotropic, kainate 2 (beta 2)): acts upstream of or within, IMP (occurs in pyramidal neuron; occurs in hippocampus) PMID:15539395
- Bbs10 (Bardet-Biedl syndrome 10): acts upstream of or within, IMP PMID:36125046
- Hcn1 (hyperpolarization activated cyclic nucleotide gated potassium channel 1): acts upstream of or within, IDA (occurs in basolateral amygdaloid nucleus) PMID:30886335
- Gprin3 (GPRIN family member 3): acts upstream of or within, IMP PMID:31363062
- Kcnk2 (potassium channel, subfamily K, member 2): involved in, IDA PMID:22726831; ISO
- Scn1a (sodium channel, voltage-gated, type I, alpha): acts upstream of or within, IMP (occurs in bipolar neuron; occurs in hippocampus) PMID:16921370; IMP (occurs in GABAergic neuron; occurs in hippocampus) PMID:16921370; IMP (occurs in Purkinje cell; occurs in cerebellum Purkinje cell layer) PMID:17928448 | involved in, IBA; ISO
- Kcnma1 (potassium large conductance calcium-activated channel, subfamily M, alpha member 1): acts upstream of or within, IMP (occurs in suprachiasmatic nucleus) PMID:16845385
- Scn4b (sodium channel, type IV, beta): involved in, ISS; IEA; ISO
- Scn11a (sodium channel, voltage-gated, type XI, alpha): involved in, IMP PMID:17167076
- Kcna2 (potassium voltage-gated channel, shaker-related subfamily, member 2): involved in, ISS; ISO; IEA
- Kcnq3 (potassium voltage-gated channel, subfamily Q, member 3): acts upstream of or within, IMP PMID:24719109
- Kcnmb3 (potassium large conductance calcium-activated channel, subfamily M, beta member 3): involved in, IBA; IEA; ISO
- Kcna1 (potassium voltage-gated channel, shaker-related subfamily, member 1): involved in, IMP PMID:9736643; ISS; ISO
- Kcnq2 (potassium voltage-gated channel, subfamily Q, member 2): acts upstream of or within, IMP PMID:24719109; IMP PMID:28100740
- Mtor (mechanistic target of rapamycin kinase): involved in, IGI with Mtor PMID:31874168
- P2rx1 (purinergic receptor P2X, ligand-gated ion channel, 1): involved in, ISO; IEA
- Pmp22 (peripheral myelin protein 22): acts upstream of or within, IMP PMID:27583434
- Drd1 (dopamine receptor D1): acts upstream of or within, IMP PMID:16908842
- Cacna1i (calcium channel, voltage-dependent, alpha 1I subunit): acts upstream of or within, IMP (occurs in neuron of the forebrain; occurs in reticular thalamic nucleus) PMID:21808016 | involved in, IBA
- Scn9a (sodium channel, voltage-gated, type IX, alpha): involved in, IBA; IEA; ISO
- Kcnmb2 (potassium large conductance calcium-activated channel, subfamily M, beta member 2): involved in, IBA; IEA; ISO
- Npr2 (natriuretic peptide receptor 2): involved in, IMP PMID:25473838

Genes annotated directly: involved in, ISO (7):
P2rx2, P2rx4, Gria1, P2rx3, P2rx7, Scn8a, Chrna7

GO term: neuronal action potential
An action potential that occurs in a neuron.
Identifier: GO:0019228
Parent terms: is a action potential; part of transmission of nerve impulse
